Compound: PD179617
Species: Homo sapiens
Database: Probes & Drugs

Targets (6):
- CA9 (carbonic anhydrase 9): biochemical pActivity 8.48
- CA14 (carbonic anhydrase 14): biochemical pActivity 8.14
- CA2 (carbonic anhydrase 2): biochemical pActivity 6.31
- CA12 (carbonic anhydrase 12): biochemical pActivity 8.26
- CA7 (carbonic anhydrase 7): biochemical pActivity 8.72
- CA1 (carbonic anhydrase 1): biochemical pActivity 6.11
